mitochondria-nucleus signaling pathway
Candida tropicalis MYA-3404, Gene Ontology annotations

The series of molecular signals that forms a pathway of communication from the mitochondria to the nucleus and initiates cellular changes in response to changes in mitochondrial function.

Identifier: GO:0031930
Synonyms: mitochondria-nucleus signal transduction; mitochondrial signaling pathway; mitochondrial signalling pathway; retrograde response
Parent terms: is a intracellular signal transduction
Aspect: biological process
Evidence codes: IEA electronic annotation

Genes annotated directly (1):
- RTG3 (Rtg3p): acts upstream of or within, IEA
